GeDiPNet 2023
Organism: Homo sapiens
Source: Enrichr
Each entry lists genes associated with a disease.

## Multiple Mitochondrial Dysfunctions Syndrome
Genes: ISCA2, ISCA1, BOLA3, NFU1, PMPCB, IBA57

## MALT Lymphoma
Genes: FOXP1, BCL10, IGH, BIRC3, MALT1

## Mandibulofacial Dysostosis
Genes: EDNRA, TCOF1, POLR1C, POLR1D, EFTUD2

## Hypoxic-Ischemic Encephalopathy
Genes: IRAK1, IRAK4, NOS2, HIF1A, VEGFA

## Maple Syrup Urine Disease
Genes: BCKDHB, BCKDHA, DBT, PPM1K, DLD, BCAT2

## Mastocytosis
Genes: ASXL1, KIT, FOXF1, SRSF2, HMOX1, TET2

## Orofacial Cleft
Genes: BMP4, DLX4, SUMO1, MSX1, PVR, TP63, NECTIN2

## Meier-Gorlin Syndrome
Genes: ORC6, CDT1, CDC45, GMNN, ORC1, ORC4, MCM5, CDC6

## MERRF/MELAS OVERLAP SYNDROME
Genes: MT-TH, MT-TL1, MT-TS2, MT-TS1, MT-TK

## Optic Neuropathy
Genes: TUB, USP7, KIF1A, IFNA2, MT-ATP8, KARS1, MT-ND1

## CREST Syndrome
Genes: IRF5, CAV1, CCR6, KIAA0319L, CCN2, HLA-DRB1

## Congenital Pain Insensitivity
Genes: NTRK1, SCN9A, SCN11A, SCN10A, CLTCL1, PRDM12, NGF

## Hematuria
Genes: COL4A3, NPHS2, LAMA5, COL4A5, COL4A4, MFF-DT

## Intestinal Perforation
Genes: TYMP, C1R, IFNA2, NOS3, NOS1, POLG

## Micropenis
Genes: DHH, KIF1A, ARL6, SRD5A2, CHD7, EBF3, CELSR2, TFAP2A

## Hypereosinophilic Syndrome
Genes: PDGFRB, PDGFRA, FIP1L1, ETNK1, FGFR1, JAK1, ETV6

## Mitochondrial Encephalopathy
Genes: SLC12A3, TIMM50, MT-TW, MT-TF, CLCNKB, MT-CO3, NDUFS1, BCS1L

## Mixed Oligodendroglioma-Astrocytoma
Genes: IDH1, HEY1, GDNF, IDH2, DTX1, GFOD3P, HES1

## Mixed Oligodendroglioma-Ependymoma
Genes: IDH1, HEY1, GDNF, IDH2, DTX1, GFOD3P, HES1

## Congenital Finger Flexion Contractures
Genes: KCNK9, TNNI2, CAPN3, PIEZO2, PRG4

## Monoclonal Gammapathies
Genes: DNAH11, USP8P1, TNFRSF13B, ULK4, TOM1, HLA-B, ELL2

## Spinal Cord Diseases
Genes: APP, GNPTAB, MTHFR, NAXE, DKK1, ADA

## Mosaic Variegated Aneuploidy
Genes: BUB1B, TRIP13, BUB3, PAK6, BUB1, BUB1B-PAK6, CEP57

## Hypomineralization Of Enamel Of Tooth
Genes: PTCHD1-AS, DLX3, ENAM, ODAPH, PHEX

## Motor Skills Disorders
Genes: SHANK1, OGG1, PTEN, DISC1, AKAP5, CAMKMT, FGFR2, CLN6

## Pyelonephritis
Genes: CFI, BNC2, KCTD1, PIM1, XDH, HOXA13, SHANK3

## Endocardial Fibroelastosis
Genes: WWTR1, SLC22A5, CSRP3, IDUA, ACTN2, GJA5

## Myeloid Leukemia With T(8;21)(Q22;Q22) Translocation
Genes: CEBPA, KIT, FLT3, RUNX1, RUNX1T1

## Bilateral Renal Hypoplasia
Genes: CENPF, PUF60, ATRX, PBX1, PAX2

## Renal Corticomedullary Cysts
Genes: MUC1, CRB2, TMEM67, XPNPEP3, NPHP1, NPHP3, NPHP4, UMOD

## Geleophysic Dysplasia
Genes: TGFB1, ADAMTSL2, SMAD2, LTBP3, FBN1

## Cystitis
Genes: IL11, POMC, RELA, ITGB4, ITGA6, NGF, PEPD

## Rectal Polyp
Genes: GREM1, SMAD4, ENG, MUTYH, BMPR1A

## Muckle-Wells Syndrome
Genes: ZEB2, MME, NLRP3, NLRC4, PLCG2

## Ondine Syndrome
Genes: EDN3, GDNF, BDNF, PHOX2B, MYO1H

## Nerve Sheath Tumors
Genes: FOXR2, SUZ12, EED, CDKN2A, NF1

## Neurofibromatosis
Genes: SMARCB1, SPRED1, APC, NF2, NF1, LZTR1, COQ6

## Neurofibrosarcoma
Genes: NRAS, MAP2K1, SH3PXD2A, MXI1, PTPN11, NF1, BRAF, HTRA1

## Peripheral Nerve Sheath Neoplasm
Genes: FOXR2, SUZ12, EED, CDKN2A, NF1

## Anomia
Genes: C9orf72, GRN, MAPT, CHMP2B, PSEN1, TREM2, TMEM106B

